# Hyperphenylalaninemia due to dehydratase deficiency

Organism: Homo sapiens
Source: Enrichr library Rare Diseases AutoRIF Gene Lists
Set type: genes associated with a disease
Resource: https://amp.pharm.mssm.edu/geneshot/

Genes (10):
GAL, GCH1, HNF1A, HNF1B, PAH, PCBD1, PTS, QDPR, REN, SPR
